spinal disease
Xenopus laevis, Alliance of Genome Resources disease annotations

A bone disease that is located in the spine.

Identifier: DOID:0060564
Synonyms: spinal diseases
Parent terms: is a bone disease
Child terms with annotated genes: spondylocostal dysostosis (12); atelosteogenesis (5); lethal congenital contracture syndrome (19); chronic recurrent multifocal osteomyelitis (3); autosomal recessive cerebral arteriopathy with subcortical infarcts and leukoencephalopathy 2 (2); vertebral hypersegmentation and orofacial anomalies (2); spondyloepimetaphyseal dysplasia (42); acromesomelic dysplasia, Maroteaux type (2); achondrogenesis type IA (1); X-linked spondyloepiphyseal dysplasia tarda (2); autosomal dominant osteopetrosis 2 (1); Klippel-Feil syndrome (4); KBG syndrome (2); spondylosis (6); high grade glioma (298); spondylitis (29); Spinal Curvatures (26); Ossification of Posterior Longitudinal Ligament (3)
Further genes annotated only to more specific terms: 444
Evidence codes: IEA electronic annotation

Associated genes (11):
- gc.S (group-specific component (vitamin D binding protein) S homeolog): marker via orthology, IEA based on GC (Hsa)
- kmt2d.S (lysine methyltransferase 2D S homeolog): marker via orthology, IEA based on KMT2D (Hsa)
- apoa4.L (apolipoprotein A4 L homeolog): marker via orthology, IEA based on APOA4 (Hsa)
- kmt2d.L (lysine methyltransferase 2D L homeolog): marker via orthology, IEA based on KMT2D (Hsa)
- enpp1.L (ectonucleotide pyrophosphatase/phosphodiesterase 1 L homeolog): implicated via orthology, IEA based on ENPP1 (Hsa)
- akt1.S (AKT serine/threonine kinase 1 S homeolog): marker via orthology, IEA based on AKT1 (Hsa)
- akt1.L (AKT serine/threonine kinase 1 L homeolog): marker via orthology, IEA based on AKT1 (Hsa)
- flnb.L (filamin B L homeolog): implicated via orthology, IEA based on FLNB (Hsa)
- apoa4.S (apolipoprotein A4 S homeolog): marker via orthology, IEA based on APOA4 (Hsa)
- hif1a.L (hypoxia inducible factor 1 subunit alpha L homeolog): implicated via orthology, IEA based on HIF1A (Hsa)
- hif1a.S (hypoxia inducible factor 1 subunit alpha S homeolog): implicated via orthology, IEA based on HIF1A (Hsa)
